15-hydroxyprostaglandin dehydrogenase (NAD+) activity
Rattus norvegicus, Gene Ontology annotations

Catalysis of the reaction: (5Z,13E)-(15S)-11-alpha,15-dihydroxy-9-oxoprost-13-enoate + NAD+ = (5Z,13E)-11-alpha-hydroxy-9,15-dioxoprost-13-enoate + NADH + H+.

Identifier: GO:0016404
Parent terms: is a oxidoreductase activity, acting on the CH-OH group of donors, NAD or NADP as acceptor
Aspect: molecular function
Evidence codes: IBA biological aspect of ancestor; IDA direct assay; IEA electronic annotation; ISO sequence orthology; ISS sequence or structural similarity

Genes annotated directly (1):
- Hpgd (15-hydroxyprostaglandin dehydrogenase): enables, IDA PMID:9099857; IEA; ISS; IBA; 1 more
